# congenital disorder of glycosylation type IIp

Organism: Drosophila melanogaster
Source: Alliance of Genome Resources disease annotations
Evidence codes: IEA electronic annotation

A congenital disorder of glycosylation type II that has material basis in an autosomal recessive mutation of the TMEM199 gene on chromosome 17q11.2.

Associated genes (1):
- CG7071 (uncharacterized protein): implicated via orthology, IEA based on VMA12 (Hsa)

Identifier: DOID:0070268
Synonyms: carbohydrate deficient glycoprotein syndrome type IIp; CDG2P; CDG IIp; CDGIIp; CDG syndrome type IIp; congenital disorder of glycosylation type 2P
Parent terms: is a congenital disorder of glycosylation type II; is a autosomal recessive disease
